Organism: Homo sapiens
Source: miEAA, miRPathDB GO Biological process mature

microRNAs (15):
- hsa-miR-7854-3p
- hsa-miR-214-3p
- hsa-miR-206
- hsa-miR-98-3p
- hsa-miR-10a-3p
- hsa-miR-4763-3p
- hsa-miR-628-5p
- hsa-miR-221-3p
- hsa-miR-1207-5p
- hsa-miR-181a-5p
- hsa-miR-429
- hsa-miR-222-3p
- hsa-miR-448
- hsa-miR-200b-3p
- hsa-miR-200c-3p

microRNA set: embryonic camera-type eye formation
